microRNA set: GO0044212 transcription regulatory region dna binding
Species: Rattus norvegicus
Database: miEAA, miRWalk GO mature

microRNAs (12):
rno-miR-1-3p, rno-miR-146a-5p, rno-miR-23b-3p, rno-miR-27a-3p, rno-miR-27b-3p, rno-miR-29a-3p, rno-miR-30a-5p, rno-miR-30b-5p, rno-miR-30c-5p, rno-miR-30d-5p, rno-miR-30e-5p, rno-miR-499-5p
